# ALX1 (ALX homeobox 1)

Organism: Homo sapiens
Source: ChEA3 tissue library, endocrine glands
Content: genes co-expressed with the factor in samples of this tissue

Co-expressed genes (300):
RP11-697E23.1 RP11-294C11.8 LONRF2P1 ARL14EPL OR4H6P SGCZ RP11-294C11.7 AC171558.2 RP11-294C11.3 RP11-294C11.1 NLRP10 SPANXB1 MMP3 MAGEB1 AC171558.1 CTD-2287O16.3 OR4Q1P RP11-294C11.11 RP11-95M15.2 GOLGA2P11 AC171558.3 RNASEH1P1 HAUS6P2 RP11-299H22.4 C11orf87
AC091813.2 AC073109.2 RP11-618P13.1 COLEC10 IL13RA2 CPA4 CEBPB RP11-299H22.3 KRT34 CSN1S1 ST13P12 OR11J2P SPANXC NIPAL4 ZNF299P CSN2 IL20 RP11-341G5.2 TARDBPP1 CCDC144NL MAGEC3 MYEOV RP11-651J20.1 PRPF19P1 LVRN
OR4N4 NR1D1 RPS19P6 FOXL1 SPANXD UBE2V1P12 DKK3 CENPIP1 RP11-81B23.1 H1-6 TFF2 MMP1 RP11-983G14.5 OR11J5P FOXC2 CTD-2533G20.1 CLDN14 TPD52L3 ANKRD33 RP11-193H5.2 ACTR3BP4 OR4F15 RP11-983G14.2 DDX43P1 CTD-2010I16.1
RP5-1049G16.4 POTEM CEACAMP6 RP11-78F17.3 CTD-2083E4.5 RPL7P18 NAA11 LINC00431 SETP6 CEACAMP8 LHX1 RMND5A OR4N3P RP11-69H14.9 CEACAMP10 KLHL21 RP11-200A13.1 CBLIF CCT5P1 MAPKAPK5P1 OR11H3P NCOA3 RFPL4A PLPP4 RND3
TP53TG5 CSF2 TNRC18P1 CSN3 AC139712.2 RP11-294C11.9 CTD-2026D23.1 TMCC1P1 RNF103 PDE7B FOLR3 HCG4B MSANTD2P1 SLC6A15 IRS2 NF1P6 CYP4A22 RAB3B RP11-472E5.3 RP11-781M16.1 RPL18AP3 GADD45B AC093616.4 OR2H2 AC005336.4
PSG11 PSG6 CDH13 CTAG2 AMTN RP11-170N16.2 RPP40P1 DKK1 KLF7 SERPINB7 STATH MMP13 MCTP1 PYDC2 GULP1 ADORA2B SPANXA1 SPANXA2 GTF2IP3 ANKRD30BP1 CARD18 CYP4F11 PTPRR GPR150 CEP295NL
UNC5D AC009303.3 RP11-496I2.5 PHF2P2 SNX19P2 PTGES3P5 BCLAF1P1 IL12A ZNF335 KLF7P1 SPRY4 TEKT4 PALM2AKAP2 RPS3P2 TMPRSS11F GNPDA1 XAGE1B WTAPP1 PSG3 RP11-294C11.10 S1PR3 RP11-278I4.1 ZNF280A RP11-288C17.1 RP11-345K9.3
TIMP2 OR51J1 DEFB116 CYCSP38 NBPF21P SPATA16 ZDHHC20P4 OR51A10P MAGEB2 RPS8P10 NGF ZBTB43 SPATA31C2 XAGE1A TSC22D2 DNMT3B MAFG MYCT1 OR51K1P OR4F14P TRIML1 PSG7 GABRQ EPG5 TEX13B
MPP3 VTA1P2 CRY1 DEFB1 ZNF296 HIVEP1 DOK5 MID1 SLFNL1 TRIML2 VENTXP5 UGT1A10 BRDTP1 SNX18P4 GTF2IP6 NAP1L4P1 AL356585.1 AL356585.2 LITAF HTN3 RP11-32B5.2 SERTAD2 AC133644.3 CNOT6LP1 ANKRD50
ANO3 HNRNPA3P9 PLCZ1 ADAM20P3 RP11-669M2.2 CD177P1 SOX5P1 BACH1 DKKL1P1 TMED7-TICAM2 ULBP2 OR56A3 POU3F1 RP11-955H22.4 OR51B2 PATL1 RRAGC CDCP1 RP11-456J20.1 FKBP15 IGHV1OR15-6 AC004231.7 CDK5R1 AJAP1 RP11-252I13.1
WSCD1 OR52D1 ZNF519P3 OR51I1 RP11-526D8.7 IL24 PPP4R4 VGLL3 GJC1 RP11-566K19.8 PSG9 RPSAP52 ANKRD20A7P VWC2L NLRP3P1 OR11H13P PSMB3P2 RASSF8 ZKSCAN7P1 OACYLP AC097463.1 EPHB2 RNF103-CHMP3 SYT14P1 SPMIP9
CTD-2272G21.3 DPP3P1 USP24P1 KDSR CSAG3 OR4F17 LA16C-60H5.7 C12orf56 ANKRD30A STX3 NR1D2 TENT4A CSAG2 FNIP1 SQSTM1 CTD-2501B8.1 ITPRIP MAPK6 SYS1 HLA-V RPL21P133 KYNUP2 AC073135.3 NF1P2 OR51B8P
